Organism: Candida tropicalis MYA-3404
Source: Gene Ontology annotations
Aspect: molecular function
Evidence codes: IEA electronic annotation

Genes annotated directly (1):
- CAN1 (Can1p): enables, IEA

GO term: L-arginine transmembrane transporter activity
Enables the transfer of L-arginine from one side of a membrane to the other.
Identifier: GO:0061459
Synonyms: arginine transmembrane transporter activity; L-arginine transporter activity
Parent terms: is a basic amino acid transmembrane transporter activity; is a L-amino acid transmembrane transporter activity
